Organism: Rattus norvegicus
Source: Rat Genome Database Pathway Ontology annotations
Evidence codes: ISO sequence orthology

Genes annotated directly: ISO from SMPDB (19):
Gfus, Tpi1, Pfkl, Gmppb, Fpgt, Hk1, Pfkfb1, Gmds, Fcsk, Phpt1, Aldoa, Akr1b1, Mpi, Khk, Aldob, Aldoart2, Fbp1, Pmm1, Sord

Pathway: hereditary fructose intolerance syndrome pathway
An autosomal recessive disorder resulting from alterations in fructose metabolism and due to defects in the fructose-1-phosphate aldolase enzyme.
Identifier: PW:0002101
Synonyms: fructose intolerance pathway
Parent terms: is a inborn error of fructose metabolism pathway
